# Heart disease

Organism: Homo sapiens
Source: miEAA, MNDR precursor

microRNAs (502):
hsa-mir-1245b, hsa-mir-10a, hsa-mir-1299, hsa-mir-18a, hsa-let-7i, hsa-mir-129-2, hsa-mir-320b-1, hsa-mir-491, hsa-mir-1227, hsa-mir-550a-3, hsa-mir-1247, hsa-mir-103b-2, hsa-mir-130a, hsa-mir-31, hsa-mir-324, hsa-mir-519a-1, hsa-mir-346, hsa-mir-483, hsa-mir-610, hsa-mir-513a-2, hsa-mir-10b, hsa-mir-635, hsa-mir-224, hsa-mir-593, hsa-mir-194-1,
hsa-mir-718, hsa-mir-146a, hsa-mir-222, hsa-mir-101-2, hsa-mir-616, hsa-mir-548b, hsa-mir-377, hsa-mir-524, hsa-mir-522, hsa-mir-99b, hsa-mir-125b-2, hsa-mir-367, hsa-mir-485, hsa-mir-487b, hsa-mir-492, hsa-mir-637, hsa-mir-211, hsa-let-7f-2, hsa-mir-668, hsa-mir-24-1, hsa-mir-370, hsa-mir-9-1, hsa-mir-532, hsa-mir-383, hsa-mir-139,
hsa-mir-489, hsa-mir-216b, hsa-mir-132, hsa-mir-526b, hsa-mir-181b-1, hsa-mir-374a, hsa-mir-376c, hsa-mir-302d, hsa-mir-542, hsa-mir-885, hsa-mir-628, hsa-mir-769, hsa-mir-521-1, hsa-mir-196a-1, hsa-mir-33b, hsa-mir-210, hsa-mir-660, hsa-mir-592, hsa-mir-602, hsa-mir-155, hsa-mir-301b, hsa-mir-708, hsa-mir-190b, hsa-mir-29a, hsa-mir-376a-2,
hsa-mir-125b-1, hsa-mir-181a-2, hsa-mir-3179-1, hsa-mir-514a-3, hsa-mir-125a, hsa-mir-296, hsa-mir-148b, hsa-mir-569, hsa-mir-500b, hsa-mir-7-1, hsa-mir-550a-2, hsa-mir-320c-2, hsa-mir-518c, hsa-mir-502, hsa-mir-103b-1, hsa-mir-187, hsa-mir-544b, hsa-mir-130b, hsa-mir-335, hsa-mir-577, hsa-mir-4257, hsa-mir-384, hsa-mir-297, hsa-mir-99a, hsa-mir-1228,
hsa-mir-619, hsa-mir-744, hsa-mir-874, hsa-mir-338, hsa-mir-671, hsa-mir-591, hsa-mir-633, hsa-mir-181c, hsa-mir-376a-1, hsa-mir-514a-2, hsa-mir-329-2, hsa-mir-518a-2, hsa-mir-217, hsa-mir-550a-1, hsa-mir-518f, hsa-mir-145, hsa-let-7a-1, hsa-mir-1245a, hsa-mir-513b, hsa-mir-1290, hsa-mir-520d, hsa-mir-617, hsa-mir-21, hsa-mir-92a-1, hsa-mir-143,
hsa-mir-323b, hsa-mir-1236, hsa-mir-135a-2, hsa-let-7a-2, hsa-mir-1302-5, hsa-mir-548a-2, hsa-mir-329-1, hsa-mir-509-3, hsa-mir-452, hsa-mir-193a, hsa-mir-424, hsa-mir-518e, hsa-mir-30a, hsa-mir-1180, hsa-mir-133a-1, hsa-mir-501, hsa-mir-511, hsa-mir-638, hsa-mir-548a-3, hsa-mir-521-2, hsa-mir-1909, hsa-mir-561, hsa-mir-140, hsa-mir-572, hsa-mir-423,
hsa-mir-202, hsa-mir-101-1, hsa-mir-373, hsa-mir-1469, hsa-mir-513c, hsa-mir-208a, hsa-mir-601, hsa-mir-93, hsa-mir-34a, hsa-mir-1302-7, hsa-mir-181d, hsa-mir-124-1, hsa-mir-711, hsa-mir-9-3, hsa-mir-449b, hsa-mir-34c, hsa-mir-520a, hsa-mir-365a, hsa-mir-188, hsa-mir-363, hsa-mir-504, hsa-mir-134, hsa-mir-1266, hsa-mir-197, hsa-mir-3940,
hsa-mir-640, hsa-mir-7-3, hsa-mir-186, hsa-mir-301a, hsa-mir-550b-1, hsa-mir-552, hsa-mir-527, hsa-mir-516b-1, hsa-mir-103a-1, hsa-mir-378e, hsa-mir-96, hsa-mir-519e, hsa-mir-1302-3, hsa-mir-378b, hsa-mir-26a-2, hsa-mir-574, hsa-mir-124-2, hsa-mir-195, hsa-mir-144, hsa-mir-302b, hsa-mir-599, hsa-mir-519c, hsa-mir-508, hsa-mir-525, hsa-mir-190a,
hsa-mir-1234, hsa-mir-1305, hsa-mir-154, hsa-mir-199a-1, hsa-mir-629, hsa-mir-92a-2, hsa-mir-506, hsa-mir-302f, hsa-mir-493, hsa-mir-15b, hsa-mir-1296, hsa-mir-3196, hsa-mir-494, hsa-mir-205, hsa-mir-512-1, hsa-mir-204, hsa-mir-320e, hsa-mir-652, hsa-mir-142, hsa-mir-567, hsa-mir-378h, hsa-mir-1297, hsa-mir-320c-1, hsa-mir-221, hsa-mir-596,
hsa-mir-33a, hsa-mir-15a, hsa-mir-29b-2, hsa-mir-499b, hsa-mir-17, hsa-mir-938, hsa-mir-127, hsa-mir-1275, hsa-mir-151b, hsa-mir-340, hsa-mir-371a, hsa-mir-138-2, hsa-mir-369, hsa-mir-302e, hsa-mir-526a-2, hsa-mir-16-1, hsa-mir-302a, hsa-mir-655, hsa-mir-505, hsa-mir-1249, hsa-mir-19b-1, hsa-mir-9-2, hsa-mir-19b-2, hsa-let-7a-3, hsa-mir-320d-2,
hsa-mir-503, hsa-mir-339, hsa-mir-192, hsa-let-7c, hsa-mir-23b, hsa-mir-378a, hsa-mir-2861, hsa-mir-1233-1, hsa-mir-26a-1, hsa-mir-590, hsa-mir-1256, hsa-mir-659, hsa-mir-766, hsa-mir-106b, hsa-mir-30b, hsa-mir-767, hsa-mir-935, hsa-let-7e, hsa-mir-25, hsa-mir-128-2, hsa-mir-98, hsa-mir-153-2, hsa-mir-519a-2, hsa-mir-1827, hsa-mir-627,
hsa-mir-34b, hsa-mir-30c-2, hsa-mir-135b, hsa-mir-342, hsa-mir-515-1, hsa-mir-1-1, hsa-mir-92b, hsa-mir-941-4, hsa-mir-215, hsa-mir-625, hsa-mir-20b, hsa-mir-1273c, hsa-mir-1179, hsa-mir-182, hsa-mir-379, hsa-mir-516a-2, hsa-mir-24-2, hsa-mir-526a-1, hsa-mir-218-1, hsa-mir-181b-2, hsa-mir-941-3, hsa-mir-105-1, hsa-mir-299, hsa-mir-2355, hsa-mir-431,
hsa-mir-23a, hsa-mir-654, hsa-mir-330, hsa-mir-570, hsa-mir-185, hsa-mir-497, hsa-mir-200a, hsa-mir-26b, hsa-mir-450b, hsa-mir-146b, hsa-mir-138-1, hsa-mir-3130-2, hsa-mir-149, hsa-mir-514a-1, hsa-mir-519b, hsa-mir-612, hsa-mir-22, hsa-mir-1471, hsa-mir-199a-2, hsa-let-7g, hsa-mir-454, hsa-mir-223, hsa-mir-548a-1, hsa-mir-548c, hsa-mir-1293,
hsa-mir-658, hsa-mir-152, hsa-mir-378c, hsa-mir-4306, hsa-mir-1271, hsa-mir-28, hsa-mir-513a-1, hsa-mir-488, hsa-mir-200c, hsa-mir-1207, hsa-mir-487a, hsa-mir-100, hsa-mir-133a-2, hsa-mir-3179-2, hsa-mir-361, hsa-mir-642a, hsa-mir-499a, hsa-mir-3151, hsa-mir-1286, hsa-mir-410, hsa-mir-153-1, hsa-mir-490, hsa-mir-584, hsa-mir-1322, hsa-mir-136,
hsa-mir-583, hsa-mir-214, hsa-mir-331, hsa-mir-1231, hsa-mir-539, hsa-mir-425, hsa-mir-196b, hsa-mir-509-1, hsa-mir-1301, hsa-mir-1285-2, hsa-mir-3130-1, hsa-mir-1-2, hsa-mir-520h, hsa-mir-27b, hsa-mir-516a-1, hsa-mir-30d, hsa-mir-873, hsa-mir-941-1, hsa-mir-191, hsa-mir-128-1, hsa-mir-1323, hsa-mir-548d-2, hsa-mir-636, hsa-mir-1224, hsa-mir-7-2,
hsa-mir-455, hsa-mir-298, hsa-mir-382, hsa-mir-589, hsa-mir-944, hsa-mir-450a-2, hsa-mir-545, hsa-mir-1202, hsa-mir-378i, hsa-mir-200b, hsa-mir-320b-2, hsa-mir-450a-1, hsa-mir-365b, hsa-mir-337, hsa-mir-376b, hsa-mir-141, hsa-mir-519d, hsa-mir-320d-1, hsa-mir-16-2, hsa-mir-517c, hsa-mir-1285-1, hsa-mir-193b, hsa-mir-378d-2, hsa-mir-105-2, hsa-mir-106a,
hsa-mir-20a, hsa-mir-1229, hsa-mir-135a-1, hsa-mir-378g, hsa-let-7b, hsa-mir-302c, hsa-mir-29c, hsa-mir-500a, hsa-mir-381, hsa-mir-451b, hsa-mir-495, hsa-mir-18b, hsa-mir-196a-2, hsa-mir-1246, hsa-mir-1302-4, hsa-mir-181a-1, hsa-mir-624, hsa-mir-2110, hsa-mir-582, hsa-mir-520f, hsa-mir-151a, hsa-mir-27a, hsa-mir-516b-2, hsa-mir-194-2, hsa-mir-374b,
hsa-mir-641, hsa-mir-622, hsa-mir-3179-3, hsa-mir-103a-2, hsa-mir-218-2, hsa-mir-372, hsa-mir-1302-2, hsa-mir-605, hsa-mir-378d-1, hsa-let-7d, hsa-let-7f-1, hsa-mir-663b, hsa-mir-1233-2, hsa-mir-518a-1, hsa-mir-551a, hsa-mir-1915, hsa-mir-515-2, hsa-mir-1302-1, hsa-mir-95, hsa-mir-615, hsa-mir-657, hsa-mir-19a, hsa-mir-411, hsa-mir-124-3, hsa-mir-517a,
hsa-mir-614, hsa-mir-409, hsa-mir-758, hsa-mir-30c-1, hsa-mir-323a, hsa-mir-148a, hsa-mir-550b-2, hsa-mir-129-1, hsa-mir-509-2, hsa-mir-510, hsa-mir-3148, hsa-mir-3186, hsa-mir-362, hsa-mir-432, hsa-mir-184, hsa-mir-433, hsa-mir-933, hsa-mir-378f, hsa-mir-1303, hsa-mir-345, hsa-mir-1260a, hsa-mir-325, hsa-mir-548d-1, hsa-mir-212, hsa-mir-1258,
hsa-mir-150, hsa-mir-523, hsa-mir-520c, hsa-mir-1302-6, hsa-mir-675, hsa-mir-328, hsa-mir-216a, hsa-mir-32, hsa-mir-642b, hsa-mir-183, hsa-mir-1287, hsa-mir-600, hsa-mir-942, hsa-mir-1183, hsa-mir-122, hsa-mir-1302-8, hsa-mir-30e, hsa-mir-126, hsa-mir-520g, hsa-mir-598, hsa-mir-199b, hsa-mir-29b-1, hsa-mir-1181, hsa-mir-449c, hsa-mir-208b,
hsa-mir-512-2, hsa-mir-662
